Organism: Homo sapiens
Source: KEA3, The Kinase Library library
Content: substrates predicted from peptide-array kinase motifs

Predicted substrates (806):
KDM3B, GMIP, RBMX, SECISBP2L, PAK4, INAVA, KCNN2, THEMIS2, NOP56, KAT5, ZFP91, KATNB1, RASGRP2, PNKP, TACC2, SIPA1, LMO7, SRSF10, ERCC6, API5, NCBP1, MYO1E, BLTP1, CWC22, ARHGEF17,
PIANP, DUSP9, SPIN1, NFATC2, SRSF11, CAMKK2, VEPH1, TMEM163, RBM34, SMCHD1, H2BC3, ABLIM3, RBMXL1, MYBBP1A, SRBD1, LIPE, TTN, PALB2, P2RY2, XRN2, PHLPP2, MATR3, LARP1, PLEKHA5, SAMSN1,
PDE1C, IRS2, PYGO2, SBNO1, PHLDB1, RNF157, LAS1L, RARA, DCLRE1A, SYTL1, PLEKHA2, NELFA, PBRM1, KLC3, ZFC3H1, CEP128, FTSJ3, CAMSAP1, MINDY2, ARSB, SPICE1, KCNQ1, FAF1, ESR1, SUN1,
TP53BP1, RNF217, PRPF38B, HMGXB4, CRYBG3, H3C7, SACK1G, SSTR5, ATP2B1, TNRC6B, KCNK12, NUMA1, PHC3, DCX, DSP, PCF11, RGS18, ARHGEF11, PLEKHG6, MVD, HELLS, MCOLN2, BRCA1, MAP2, FRYL,
HDAC6, SHROOM3, KCTD15, ALPK3, SH2B3, EML3, TMEM100, RAPGEF2, REM1, SEPTIN1, GPR15, CNOT12, RHBDF1, DENND5A, DDX17, ARHGAP17, PPP2R5D, POLA1, VIPR1, CAMKK1, STRADA, LARP4, CDCA2, CREBZF, SLC14A2,
TOR4A, SENP7, HNRNPU, RASAL2, BUD13, PKP3, RAPGEF1, TBC1D12, TMEM40, FAM171A1, NUFIP2, PHKB, CBX3, SRRM2, PIMREG, GYS1, RNF111, IRF2BP2, AGAP2, MIIP, EMSY, DGKZ, HABP4, HEXIM1, RRAD,
SCAF11, ARHGEF2, FBXO42, LMOD1, PRRC2C, SLAIN1, TBX21, ATR, PLPP7, H3-3B, PHETA1, IMMT, ITCH, PHF3, RAP1B, MAP4K3, CEP41, MYO9B, ATAD2, ECT2, C5AR1, CADPS, ZNF106, PRICKLE3, ANKRD34A,
EIF4ENIF1, DEF6, ZFYVE19, TAB1, SON, PTPN14, KNL1, ATOSB, RPS4X, BAG6, IER2, PPP1R18, DRD4, SYDE1, INO80E, FAM47A, URI1, H3C12, GATA4, PANK2, CLIC6, RGCC, OCIAD1, WWC3, MYBPC3,
ZC3H11B, SETD2, SLC18B1, SPAST, RGL2, RASSF1, RAD54B, NEO1, GLCCI1, PPP2R5C, TDRP, EYA1, TICRR, SRSF1, ZNF212, CALD1, MEPCE, PCLO, DGUOK, KCMF1, TNFRSF11A, PSMB8, MPIG6B, SORBS2, ZSWIM8,
TBC1D10B, ILDR1, LARP7, P3H3, MICAL3, GTF3C2, CAPN1, SBSPON, GAS7, MAP1S, CRACR2B, MYO1F, AJUBA, MUC16, ZC3HAV1, USP42, ESR2, TADA2A, NOP2, LDB1, DGAT1, HJURP, POLR3C, RBM8A, FNIP1,
STXBP5, PPFIBP1, PCNT, SRSF2, ARHGEF18, FRMD4B, GRK7, IBTK, ZNF687, SGO1, CPAP, MYO1D, IER3, ARHGAP11A, SRCIN1, ARID4A, MYO7B, RBM15, H3C1, BAZ1A, RAP1GAP, PLCB3, SACK1E, RTN4, ECD,
ORAI1, RABEP1, SCN7A, UBE2O, MTSS2, MTMR14, KIF2A, CAMSAP3, CTDSPL2, UTP23, SH2D5, DCUN1D5, LBR, TGFB1I1, SOX9, KIF20B, AKAP9, FOSL2, KCNC4, PATL1, FHOD1, MBD4, GRIN1, MEX3D, MARK4,
ARHGAP21, NELFE, H3C14, PCNX1, IRF2BPL, PLEKHG2, ZBTB44, BRD1, MAP4K2, ZC3H11A, PFKFB2, BAHD1, OBSCN, PPP1R10, PDE3B, DNPEP, TRPS1, PPP1R12C, RASSF4, CDCA5, TIGIT, MAGED2, ANKRD26, RALA, PDLIM5,
CLK3, UBR5, SFSWAP, PRKAB1, MLLT6, KRI1, NDC80, KAT6A, MSANTD4, CDC25B, RHBDF2, SHKBP1, LRRC40, PRICKLE2, DMXL2, PPP1R12B, CDC42BPA, EIF2AK2, ADRB1, KLC2, ATL2, IRAG1, SF1, NOXA1, SETD5,
FRY, ARHGEF26, EPS8L3, PFAS, PPIG, TBC1D1, TRA2B, INCENP, MAP3K2, DCLK2, ABI3, WDR4, CCDC9, MLXIPL, BLOC1S5, PHLDA3, GTSE1, OSBPL5, MAP3K1, MAST2, CAAP1, SLC7A6OS, SLC43A2, WDR13, ARPC2,
GRAP2, PLIN1, FAM131B, ZNF638, SATB2, URB1, PPIP5K2, PARP10, CDK14, PIP5K1C, EIF4G1, ATG2A, HSD17B11, PDLIM4, TANC2, NOLC1, SMARCC2, TACSTD2, CAMK2D, PABPN1, CFTR, FASN, ITPRID2, QDPR, PRDM2,
PKD1, DENND2B, H3C15, INF2, PHF2, ABLIM1, H3C6, ASPHD1, NSD2, THOC5, PLEK, ADGRG7, ZFP36, PDE12, TSC22D2, NCAPH, PLPP6, KIF13B, JMJD6, VANGL1, GRM7, TNNI3, CASKIN2, PABIR1, PHF8,
RAD54L, RTKN, NES, RTF1, FGD6, SCAF4, PELI1, ARID1B, CCNY, NKD2, CRACD, PAWR, CARMIL2, RNPS1, WDR81, ARHGAP23, GPATCH2, SMARCB1, NFATC4, CCNYL1, PRUNE2, SETD1A, ARHGAP20, BAG4, CHERP,
CDC25A, GLI2, VTN, KIF3B, ZNF518A, MLPH, MTF2, PRKAG2, ARID4B, GPATCH8, OCLN, EI24, ALS2, CDCA7, SRRM1, ARHGAP9, PSMC6, INTS1, ZNF318, HOPX, PRKD2, PDE3A, GATA3, BICDL2, RNF223,
DLG5, RASAL3, FARP1, PRRT3, OXR1, CTR9, SRC, PREX1, TXNRD3, ARCN1, CAMK2A, HTT, ZC3H18, MOCOS, RERE, SLC8B1, RPS4Y1, HMGN5, TENT2, EXO1, CDK17, MARCKS, CDK13, MCOLN1, TTF1,
ADGRG1, PPP1R11, LTF, ZCCHC17, METAP2, WDR43, GAS2L1, RPL34, CDK12, AKAP1, HDGFL2, CDC42EP4, ATG16L1, LIMK2, LIN9, NGEF, SPN, TMEM237, ARHGEF5, ZC3H13, SH3BP2, SELL, ITGB1BP1, IL2RA, PRKAR2A,
PHF14, ERRFI1, MYD88, ANAPC1, ZC3H12B, GRHL1, CENPA, PLEKHA6, SENP2, ZC3H12C, MAP3K7, KCNJ13, DUSP7, FIGNL1, ARHGAP39, DDX23, ZFP36L2, FBRS, POLR1E, PIGB, SCAF1, CBX5, KATNIP, CASKIN1, KATNA1,
REM2, PDS5B, FOXP1, WT1, H3-7, H3C3, H3-3A, RASGRF1, PRP4K, KIF27, H1-2, GRWD1, SPATA7, GUCA1B, DCLK1, EOMES, PNPO, ARHGEF12, CLEC14A, ACTL8, SHCBP1, DENND5B, STAR, SACK1H, MAP7D1,
PCM1, EPB41L2, AEBP2, PPM1H, DEPDC5, RIMBP2, SYNPO2, HEXD, CAPN2, CAMK2G, HMGN1, CPSF1, PALM2AKAP2, LEMD2, MSH6, DOK3, H1-4, STK24, ZC3H14, H3C13, FAM53C, FBXW11, GABRB3, RBM17, AKAP13,
TAF15, DAAM2, PAK6, LIMCH1, PITPNC1, BAZ2A, STIM2, PPHLN1, TKFC, MLLT3, H3C8, MACF1, APTX, CDCA8, SLC66A2, FOXP4, KANK1, PLCB2, FOXP3, TRIM17, SCN5A, PKD2, KIF3A, LYSMD2, FKBP15,
SYNE1, KRAS, FAM76B, CDR2, RPTOR, DENND6A, ELF1, NIBAN1, KIAA1671, PITPNM1, SET, CRYBG1, CSF2RB, DUS3L, SLIRP, MIA2, SRGAP3, ZFR, TRPC6, RBM15B, SASH1, PPP1R12A, SRSF7, POU5F1, H3C4,
SNRPA1, ARL6IP6, STK11, SIK3, HLCS, H3C11, ATRIP, PIK3C2B, KIF23, DPP8, NFATC1, GPR161, ARID3A, RIPK1, SRI, KCNH2, MKI67, ERMP1, RARG, HBP1, TRA2A, SMARCA4, TRIM22, NSD3, TTC39B,
TPGS1, MISP3, RSBN1, CDKN1C, CENPV, SRMS, KIF2C, BTK, SIN3A, TP53RK, CHKB, CCDC120, CCDC88C, UBA1, DMXL1, RPS6, NLGN2, KCNK9, GLI1, GP1BA, MARK1, H3-4, EHBP1L1, DSN1, TPR,
ATXN1, HAUS6, CLASP1, KDM2B, ZNF691, BOD1L1, GRID2IP, EPN2, WNK1, PPP1R13L, PRR36, CCDC88B, CHAF1A, KSR1, KIF7, FBXO41, RASSF8, TBXA2R, PAK5, SLA2, MAST4, TWIST1, ANKRD33B, CBFA2T3, RNF19A,
UHRF1, CHD2, MIDEAS, RAPGEF6, GLI3, H3C10, DOT1L, KIF1C, SRCAP, RNF31, CTNNB1, DHX38, IL1A, DDX54, MICAL1, KCNJ16, RET, PPFIA3, NUCKS1, KIF16B, GRN, DNTTIP1, MN1, RHOA, CIT,
BAIAP2L2, HERC1, DENND4A, FHIP1B, PRKD1, MED14, ZHX3, RAB13, TRIM32, ANO6, ZFP36L1, KIF14, NF1, WDFY3, PLXDC2, TBX15, GIT2, CEP170, SPAG1, NCF1, SETMAR, ALKBH5, SUCO, DUOX1, CACNB3,
AKAP17A, AKAP5, ATRX, H1-3, KIAA1217, TASOR, PHC2, H3C2, HUWE1, SOS1, WNK4, WRNIP1, DOCK5, DMAP1, PKP2, PRKD3, LPIN3, ASH1L, P2RY1, PLXNB1, CUX1, ASPM, GTF3C1, CEP170B, PROSER2,
LHX2, KSR2, RFX5, ZNF609, UBE2J1, SYMPK

Kinase: AURC (aurora kinase C)
